Set: PMC2438367-1471-2407-8-168.nxml--HIF1A Regulated Angiogenesis HIF1A
Species: Homo sapiens
Database: Enrichr library Rummagene transcription factors
Study: PMC2438367
Set type: gene sets mined from supplementary tables of open-access papers
Resource: https://rummagene.com/

Genes (19):
- ANGPT2 (angiopoietin 2)
- CCL2 (C-C motif chemokine ligand 2)
- CCN2 (cellular communication network factor 2)
- COL5A1 (collagen type V alpha 1 chain)
- CXCL12 (C-X-C motif chemokine ligand 12)
- ENG (endoglin)
- FGF2 (fibroblast growth factor 2)
- HGF (hepatocyte growth factor)
- HIF1A (hypoxia inducible factor 1 subunit alpha)
- IGFBP1 (insulin like growth factor binding protein 1)
- MMP13 (matrix metallopeptidase 13)
- MMP14 (matrix metallopeptidase 14)
- MMP2 (matrix metallopeptidase 2)
- P4HA1 (prolyl 4-hydroxylase subunit alpha 1)
- PDGFB (platelet derived growth factor subunit B)
- PGF (placental growth factor)
- PLAUR (plasminogen activator, urokinase receptor)
- TEK (TEK receptor tyrosine kinase)
- VEGFA (vascular endothelial growth factor A)
